Organism: Mus musculus
Source: Enrichr library MGI Mammalian Phenotype 2017
Set type: genes associated with a phenotype

Genes (17):
- Akt3 (Akt serine/threonine kinase 3)
- Hpca (hippocalcin)
- Cast (calpastatin)
- Cnr1 (cannabinoid receptor 1)
- Drd2 (dopamine receptor D2)
- Gal (galanin and GMAP prepropeptide)
- Gclm (glutamate-cysteine ligase, modifier subunit)
- Gria2 (glutamate receptor, ionotropic, AMPA2 (alpha 2))
- Hnrnpab (heterogeneous nuclear ribonucleoprotein A/B)
- Hyou1 (hypoxia up-regulated 1)
- Il10 (interleukin 10)
- Lancl1 (LanC (bacterial lantibiotic synthetase component C)-like 1)
- Lynx1 (Ly6/neurotoxin 1)
- Naip1 (NLR family, apoptosis inhibitory protein 1)
- Npas4 (neuronal PAS domain protein 4)
- Psen1 (presenilin 1)
- Ptgs2 (prostaglandin-endoperoxide synthase 2)

Gene list: MP:0008235 increased susceptibility to neuronal excitotoxicity
